GO term: membraneless organelle assembly
Species: Xenopus laevis
Database: Gene Ontology annotations
Description: The aggregation, arrangement and bonding together of a set of components to form a non-membrane-bounded organelle.
Identifier: GO:0140694
Synonyms: non-membrane-bounded organelle assembly; non-membrane-bounded organelle formation; non-membrane-enclosed organelle assembly; non-membrane-enclosed organelle formation
Parent terms: is a organelle assembly
Child terms with annotated genes: myofibril assembly (4); P-body assembly (2); cytoplasmic stress granule assembly (4); ribosome assembly (11); spindle assembly (27); kinetochore assembly (8); centriole assembly (19); lipid droplet formation (6)
Aspect: biological process
Evidence codes: ISS sequence or structural similarity

Genes annotated directly: acts upstream of or within, ISS (5):
fmr1.L, fmr1.S, fxr1.S, alkbh5.L, fxr1.L

Further genes annotated to more specific terms (78):
lzts2.L, ogfod1.L, znf207.S, aurkb.L, rbm14.S, e2f4.S, aurkb.S, cenph.L, cep63.L, aup1.S, nop53.L, sass6.L, eif6.L, ndc80.S, ccp110.L, haus7.S, bscl2.L, cep44.L, rpsa.S, haus6.L, cenpo.L, cenpc.L, fitm2.L, incenp.S, ccdc78.S,
spice1.L, lzts2.S, aurka.L, haus4.L, adprhl1.L, aurka.S, rpf2.S, map9.L, cenpn.S, KIAA0753.S, cep70.L, mrto4.L, bccip.L, nip7.L, haus5.L, poc5.L, cntrob.L, haus3l.L, cdca8.L, haus8.L, actn1.S, adprhl1.S, cdc20b.L, rpsa.L, birc5l.S,
poc1b.L, birc5l.L, sbds.S, cdca9.S, cenpk.L, haus6.S, cenpn.L, ldaf1.L, cep152.L, patl1.L, sbds.L, ccp110.S, ldaf1.S, incenp.L, actn1.L, cenpp.L, rbm4.L, ndc80.L, cirbp.L, zfyve1.L, rbm14.L, mcidas.S, ddx6.L, cenpt.L, plk4.L,
eif6.S, haus2.L, mrm2.S
